GO term: neuronal cell body
Species: Bos taurus
Database: Gene Ontology annotations
Description: The portion of a neuron that includes the nucleus, but excludes cell projections such as axons and dendrites.
Identifier: GO:0043025
Synonyms: neuron cell body; neuronal cell soma
Parent terms: is a cell body; part of somatodendritic compartment
Child terms with annotated genes: neuronal cell body membrane (9); axon hillock (3); perikaryon (73)
Aspect: cellular component
Evidence codes: IBA biological aspect of ancestor; IDA direct assay; IEA electronic annotation; ISS sequence or structural similarity

Genes annotated directly (11):
- CIB1 (calcium and integrin binding 1): is active in, IBA | located in, ISS; IEA
- GLRA1 (glycine receptor alpha 1): located in, ISS; IEA
- GPM6A (glycoprotein M6A): is active in, IBA | located in, ISS
- KCNQ1 (potassium voltage-gated channel subfamily Q member 1): is active in, IEA
- MYO1D (myosin ID): located in, IEA; ISS (part of Purkinje cell layer of cerebellar cortex); ISS (part of pyramidal neuron; part of dorsal plus ventral thalamus)
- PPP1R1B (protein phosphatase 1 regulatory inhibitor subunit 1B): is active in, IBA | located in, IDA PMID:6319625
- SCN11A (sodium voltage-gated channel alpha subunit 11): is active in, IEA
- SLC1A1 (solute carrier family 1 member 1): is active in, IEA | located in, IEA
- SLC38A7 (solute carrier family 38 member 7): located in, ISS; IEA
- SOD1 (superoxide dismutase 1): located in, IDA PMID:17324120; ISS
- VPS13A (vacuolar protein sorting 13 homolog A): is active in, IEA

Genes annotated directly: located in, IEA (66):
- ALCAM (activated leukocyte cell adhesion molecule)
- AMIGO1 (adhesion molecule with Ig like domain 1)
- APOB (apolipoprotein B)
- ARHGEF2 (Rho/Rac guanine nucleotide exchange factor 2)
- ASCL1 (achaete-scute family bHLH transcription factor 1)
- ASIC2 (acid sensing ion channel subunit 2)
- ATP13A2 (ATPase cation transporting 13A2)
- ATP1A2 (ATPase Na+/K+ transporting subunit alpha 2)
- ATP1A3 (ATPase Na+/K+ transporting subunit alpha 3)
- ATP2B2 (ATPase plasma membrane Ca2+ transporting 2)
- ATP7A (ATPase copper transporting alpha)
- ATXN10 (ataxin 10)
- CACNA1A (calcium voltage-gated channel subunit alpha1 A)
- CALB1 (calbindin 1)
- CD200 (CD200 molecule)
- CNTN2 (contactin 2)
- CRMP1 (collapsin response mediator protein 1)
- DAB2IP (DAB2 interacting protein)
- DENND1A (DENN domain containing 1A)
- DNER (delta/notch like EGF repeat containing)
- DSCAM (DS cell adhesion molecule)
- EPHB2 (EPH receptor B2)
- GNA12 (G protein subunit alpha 12)
- GRIN3B (glutamate ionotropic receptor NMDA type subunit 3B)
- GSK3B (glycogen synthase kinase 3 beta)
- HCFC1 (host cell factor C1)
- HDAC1 (histone deacetylase 1)
- IL6ST (interleukin 6 cytokine family signal transducer)
- INPP5F (inositol polyphosphate-5-phosphatase F)
- KIF5C (kinesin family member 5C)
- L1CAM (L1 cell adhesion molecule)
- LRRK2 (leucine rich repeat kinase 2)
- MAP2 (microtubule associated protein 2)
- MAPK8IP2 (mitogen-activated protein kinase 8 interacting protein 2)
- MME (membrane metalloendopeptidase)
- MUL1 (mitochondrial E3 ubiquitin protein ligase 1)
- MYO10 (myosin X)
- MYO6 (myosin VI)
- NEUROG1 (neurogenin 1)
- NRSN2 (neurensin 2)
- P2RX6 (purinergic receptor P2X 6)
- PICALM (phosphatidylinositol binding clathrin assembly protein)
- PMM1 (phosphomannomutase 1)
- POLR2M (RNA polymerase II subunit M)
- RTN4 (reticulon 4)
- S100A5 (S100 calcium binding protein A5)
- S100B (S100 calcium binding protein B)
- SCN1A (sodium voltage-gated channel alpha subunit 1)
- SERPINI1 (serpin family I member 1)
- SEZ6L (seizure related 6 homolog like)
- SKOR1 (SKI family transcriptional corepressor 1)
- SLC12A5 (solute carrier family 12 member 5)
- SLC1A3 (solute carrier family 1 member 3)
- SLC22A3 (solute carrier family 22 member 3)
- SLC6A1 (solute carrier family 6 member 1)
- SLC6A3 (solute carrier family 6 member 3)
- SPTBN4 (spectrin beta, non-erythrocytic 4)
- SRR (serine racemase)
- TANC1 (tetratricopeptide repeat, ankyrin repeat and coiled-coil containing 1)
- TBX21 (T-box transcription factor 21)
- TMEM50A (transmembrane protein 50A)
- TMPRSS3 (transmembrane serine protease 3)
- TUBB3 (tubulin beta 3 class III)
- TUBB4A (tubulin beta 4A class IVa)
- UBB (ubiquitin B)
- ZC4H2 (zinc finger C4H2-type containing)

Genes annotated directly: is active in, IBA | located in, IEA (11):
COBL ERMN KLHL14 MAP1A MAP1B MAST1 PJVK SEZ6 SEZ6L2 SLC12A2 SNCG

Genes annotated directly: is active in, IBA (31):
STRN3 STAU2 KCND1 HSP90AA1 MBP KCNN3 BRINP3 SRD5A1 GAL PTK7 SRD5A2 CRH CNTF PDYN PENK CHRNA7 KCND2 PDE1A RAB1B STRN CARTPT KCNB2 SARM1 NAPEPLD KCNN1
MAP1S BRINP1 SNCA SNCB PNOC PDE1B

Genes annotated directly: located in, ISS (14):
- ELOVL5 (ELOVL fatty acid elongase 5)
- NCDN (neurochondrin)
- CREB3 (cAMP responsive element binding protein 3)
- ANG (angiogenin, ribonuclease, RNase A family, 5)
- TAC1 (tachykinin precursor 1)
- APOD (apolipoprotein D)
- PTPRN (protein tyrosine phosphatase receptor type N)
- CDK5 (cyclin dependent kinase 5)
- RAPGEF2 (Rap guanine nucleotide exchange factor 2)
- ZPR1 (ZPR1 zinc finger)
- CDK5R1 (cyclin dependent kinase 5 regulatory subunit 1)
- RACK1 (receptor for activated C kinase 1)
- CRIPT (CXXC repeat containing interactor of PDZ3 domain)
- SLC4A10 (solute carrier family 4 member 10)

Further genes annotated to more specific terms (66):
- AZIN2 (antizyme inhibitor 2)
- NGFR (nerve growth factor receptor)
- NPPA (natriuretic peptide A)
- APP (amyloid beta precursor protein)
- CACNA1C (calcium voltage-gated channel subunit alpha1 C)
- LOC538810 (solute carrier family 2, facilitated glucose transporter member 3-like)
- PRPH (peripherin)
- TH (tyrosine hydroxylase)
- CIB2 (calcium and integrin binding family member 2)
- KCNC3 (potassium voltage-gated channel subfamily C member 3)
- KCNH1 (potassium voltage-gated channel subfamily H member 1)
- ASTN2 (astrotactin 2)
- RCVRN (recoverin)
- HDAC6 (histone deacetylase 6)
- CIB3 (calcium and integrin binding family member 3)
- TBC1D24 (TBC1 domain family member 24)
- TMEM100 (transmembrane protein 100)
- ADCYAP1 (adenylate cyclase activating polypeptide 1)
- KCNB1 (potassium voltage-gated channel subfamily B member 1)
- KLHL24 (kelch like family member 24)
- SEPTIN14 (septin 14)
- RTN4R (reticulon 4 receptor)
- ROGDI (rogdi atypical leucine zipper)
- WDFY3 (WD repeat and FYVE domain containing 3)
- NAV2 (neuron navigator 2)
- GHRH (growth hormone releasing hormone)
- ELAVL4 (ELAV like RNA binding protein 4)
- NEURL1 (neuralized E3 ubiquitin protein ligase 1)
- OPRM1 (opioid receptor mu 1)
- DIP2B (disco interacting protein 2 homolog B)
- FMR1 (Fragile X messenger ribonucleoprotein 1)
- TOP1 (DNA topoisomerase I)
- SYAP1 (synapse associated protein 1)
- G3BP1 (G3BP stress granule assembly factor 1)
- UBXN2A (UBX domain protein 2A)
- SLC2A3 (solute carrier family 2 member 3)
- RNF112 (ring finger protein 112)
- SMN2 (survival of motor neuron 2, centromeric)
- SLC4A8 (solute carrier family 4 member 8)
- FLRT1 (fibronectin leucine rich transmembrane protein 1)
- CPLX2 (complexin 2)
- SHTN1 (shootin 1)
- GAP43 (growth associated protein 43)
- RTN4RL2 (reticulon 4 receptor like 2)
- SCN1B (sodium voltage-gated channel beta subunit 1)
- KCNK1 (potassium two pore domain channel subfamily K member 1)
- NDEL1 (nudE neurodevelopment protein 1 like 1)
- SLC6A2 (solute carrier family 6 member 2)
- FYN (FYN proto-oncogene, Src family tyrosine kinase)
- DHX36 (DEAH-box helicase 36)
- SORCS2 (sortilin related VPS10 domain containing receptor 2)
- ATOH7 (atonal bHLH transcription factor 7)
- SEMA4F (ssemaphorin 4F)
- RTN4RL1 (reticulon 4 receptor like 1)
- CPNE6 (copine 6)
- CPNE5 (copine 5)
- CADM2 (cell adhesion molecule 2)
- TMPRSS11C (transmembrane serine protease 11C)
- RGS8 (regulator of G protein signaling 8)
- KCNC1 (potassium voltage-gated channel subfamily C member 1)
- CPLX1 (complexin 1)
- CTNND2 (catenin delta 2)
- SIRT2 (sirtuin 2)
- DBNL (drebrin like)
- PTPRS (protein tyrosine phosphatase receptor type S)
- LRIT3 (leucine rich repeat, Ig-like and transmembrane domains 3)
